Thrombophilia
Homo sapiens, DisGeNET, all sources

UMLS: C0398623
Class: Disease or Syndrome

Score 0.3 or more (9):
THBD, F2, SERPINA10, FGA, MTHFR, F8, SERPIND1, F13A1, HABP2

Score 0.1 to 0.3 (26):
F5, PROC, PROS1, F9, HRG, ANK1, SERPINC1, COX8A, DLD, EPB42, F3, GATA2, JAK2, LPA, MYD88, SERPINE1, PC, PIGA, PLAT, PLG, SLC4A1, SPTA1, SPTB, TFPI, VWF,
AGGF1

Score below 0.1, mostly text-mined (126):
APC, CPB2, IL6, SELP, ANXA5, APOH, KLK3, ACE, F10, PRH1, PRH2, ABO, C3, IL1B, PF4, TNF, PROCR, SH2B2, ADAMTS13, ASRGL1, ALB, APOE, BMAL1, CBS, CD59,
CEACAM5, CRP, CYP2C9, ELF3, ESR1, F2R, F12, FCGR2A, IFNA1, IFNA13, ATXN3, SERPINB2, STAT4, TCF21, TGFB1, ADIPOQ, AK3, MARCHF1, VKORC1, CORO7, MUC16, PGR-AS1, LOC102724560, A2M, AGER,
AHR, ANXA2, APOB, STS, BRCA1, BRCA2, C1QBP, SERPING1, ENTPD1, CEACAM3, CEACAM7, SLC25A10, EGFR, F2RL2, F11, FAH, FGB, GH1, GSTP1, CFH, HMGB1, HMOX1, IFNG, IGFBP1, IL1A,
CXCL8, ITGB3, LBP, LSP1, MBL2, CD46, MFGE8, MGP, MPO, MTRR, NOS3, P4HB, SERPINF1, SERPINF2, PLSCR1, PPBP, PPP1R3C, PSG2, PTEN, MOK, REN, SCD, SCT, SDC1, SELPLG,
SMPD1, TAT, TGFB2, THAS, VEGFA, NR1I2, GTPBP1, CLOCK, PDPN, HPSE, WDHD1, PSD4, PADI4, ACAD8, IL23A, TLR9, SLC52A2, PPP1R3B, PWAR1, COPD, BLOC1S2, MIR19B1, MIR20A, C20orf181, LOC100505909,
LINC01152
